Gene set: Motor Cortex-subclass-Layer 5 Glutamatergic Neuron, Extratelencephalon-Projecting
Species: Homo sapiens
Database: Enrichr library Azimuth 2023
Set type: marker genes of a cell type
Resource: https://azimuth.hubmapconsortium.org/

Genes (9):
CBLN2, COL24A1, HOMER1, NRG1, NRP1, PTCHD1, SLC35F3, TAFA1, VAT1L
